syndactyly-telecanthus-anogenital and renal malformations syndrome
Xenopus tropicalis, Alliance of Genome Resources disease annotations

A syndrome characterized by toe syndactyly, telecanthus and anogenital and renal malformations that has material basis in heterozygous mutation in the FAM58A gene on chromosome Xq28.

Identifier: DOID:0111931
Synonyms: STAR; STAR Syndrome; Syndactyly with Renal and Anogenital Malformations; toe syndactyly, telecanthus, and anogenital and renal malformations
Parent terms: is a autosomal dominant disease; is a syndactyly; is a syndrome; is a Urogenital Abnormalities; is a Hypertelorism
Evidence codes: IEA electronic annotation

Associated genes (1):
- ccnq (cyclin Q): implicated via orthology, IEA based on CCNQ (Hsa)
